Set: Fetal Development-L1-Chromaffin Cells
Species: Homo sapiens
Database: Enrichr library Azimuth 2023
Set type: marker genes of a cell type
Resource: https://azimuth.hubmapconsortium.org/

Genes (9):
ALCAM, BMPR1B, CACNA2D3, CHGA, CHGB, DBH, KCNQ5, RGS5, STMN2
